# methylglyoxal reductase (NADPH) (acetol producing) activity

Organism: Arabidopsis thaliana
Source: Gene Ontology annotations
Aspect: molecular function
Evidence codes: IEA electronic annotation

Catalysis of the reaction: hydroxyacetone + NADP+ = H+ + methylglyoxal + NADPH.

Genes annotated directly: enables, IEA (4):
- ChlAKR (NAD(P)-linked oxidoreductase superfamily protein)
- SDR2 (NAD(P)-binding Rossmann-fold superfamily protein)
- AT3G04000 (NAD(P)-binding Rossmann-fold superfamily protein)
- AT1G54870 (NAD(P)-binding Rossmann-fold superfamily protein)

Identifier: GO:1990002
Synonyms: methylglyoxal reductase (NADPH-dependent, acetol producing)
Parent terms: is a oxidoreductase activity, acting on the CH-OH group of donors, NAD or NADP as acceptor
